microRNA set: Tsc1
Species: Mus musculus
Database: miEAA, NPInter mature

microRNAs (4):
mmu-miR-144-3p, mmu-miR-323-3p, mmu-miR-582-5p, mmu-miR-6367
